Organism: Xenopus tropicalis
Source: Alliance of Genome Resources disease annotations
Evidence codes: IEA electronic annotation

Associated genes (5):
- gdnf (glial cell derived neurotrophic factor): marker via orthology, IEA based on GDNF (Hsa)
- gfra1 (GDNF family receptor alpha 1): marker via orthology, IEA based on GFRA1 (Hsa)
- stat3 (signal transducer and activator of transcription 3 gene 1): marker via orthology, IEA based on STAT3 (Hsa)
- stat3.2 (signal transducer and activator of transcription 3, gene 2): marker via orthology, IEA based on STAT3 (Hsa)
- vtn (vitronectin): implicated via orthology, IEA based on VTN (Hsa)

Disease: Churg-Strauss syndrome
A vasculitits that is systemic vasculitis realized as blood vessel inflammation and has symptom asthma along with hay fever, rash and gastrointestinal bleeding.
Identifier: DOID:3049
Synonyms: allergic angiitis; Allergic Angiitis and Granulomatosis; Allergic Granulomatosis; allergic granulomatosis angiitis; Allergic Granulomatous and Angiitis; Allergic Granulomatous Angiitis
Parent terms: is a Granuloma; is a Anti-Neutrophil Cytoplasmic Antibody-Associated Vasculitis
